Organism: Homo sapiens
Source: Harmonizome dataset DisGeNET Gene-Phenotype Associations
Set type: phenotype
Association: gene-phenotype associations curated from genetic association studies
Measurement: genetic association by data aggregation from genome-wide association and other genetic association studies

Genes (31):
- ARL17B (ARF like GTPase 17B)
- CIROZ (ciliated left-right organizer protein containing ZP-N domains)
- DKK2 (dickkopf Wnt signaling pathway inhibitor 2)
- DPY30 (dpy-30 histone methyltransferase complex regulatory subunit)
- EBF1 (EBF transcription factor 1)
- EDAR (ectodysplasin A receptor)
- EIF3E (eukaryotic translation initiation factor 3 subunit E)
- EMC2 (ER membrane protein complex subunit 2)
- FAF1 (Fas associated factor 1)
- FAM53B (family with sequence similarity 53 member B)
- FGF5 (fibroblast growth factor 5)
- GORAB (golgin, RAB6 interacting)
- HDAC9 (histone deacetylase 9)
- IRF4 (interferon regulatory factor 4)
- KANSL1 (KAT8 regulatory NSL complex subunit 1)
- KLF15 (KLF transcription factor 15)
- LRMDA (leucine rich melanocyte differentiation associated)
- MAPT (microtubule associated protein tau)
- MEMO1 (mediator of cell motility 1)
- MKLN1 (muskelin 1)
- MRPS22 (mitochondrial ribosomal protein S22)
- OPHN1 (oligophrenin 1)
- RSPO2 (R-spondin 2)
- RUNX1 (RUNX family transcription factor 1)
- SLC14A2 (solute carrier family 14 member 2)
- SPPL2C (signal peptide peptidase like 2C)
- SRD5A2 (steroid 5 alpha-reductase 2)
- SSPN (sarcospan)
- TBX15 (T-box transcription factor 15)
- THADA (THADA armadillo repeat containing)
- WNT10A (Wnt family member 10A)

Gene list: Other Alopecia
Link: https://www.disgenet.org/browser/0/1/0/C0029489
